XKR5 (Homo sapiens): relations recorded in curated interaction databases

XKR5 interacts with VIM (IntAct/BioGRID) [PMID 30021884].